secondary heart field
Mus musculus, Alliance of Genome Resources curated wild-type expression

Identifier: EMAPA:36730
Parent terms: part of heart; part of mesenchyme derived from splanchnopleure; part of cardiogenic splanchnic mesoderm
Aspect: anatomical structure

Genes expressed here (74):
- Aldh1a2 (aldehyde dehydrogenase family 1, subfamily A2): (TS14, RNA in situ) PMID:18328475; (TS15, RNA in situ) PMID:18328475
- Apln (apelin): (TS15, knock-in reporter) PMID:37037405
- Aplnr (apelin receptor): (TS12, RNA in situ) PMID:37037405; (TS14, RNA in situ) PMID:37037405
- Arid3b (AT-rich interaction domain 3B): (TS14, RNA in situ) PMID:25336743; (TS12, RNA in situ) PMID:25336743; 2 more
- Armh4 (armadillo-like helical domain containing 4): (TS15, RNA in situ) PMID:31655130; (TS14, RNA in situ) PMID:31655130
- B9d1 (B9 protein domain 1): (TS15, RT-PCR) PMID:27340223
- Bmp4 (bone morphogenetic protein 4): (TS15, RT-PCR) PMID:26284287
- Cc2d2a (coiled-coil and C2 domain containing 2A): (TS15, RT-PCR) PMID:27340223
- Ccdc117 (coiled-coil domain containing 117): (TS15, RNA in situ) PMID:30742009; (TS15, RT-PCR) PMID:30742009
- Ccdc39 (coiled-coil domain containing 39): (TS15, RT-PCR) PMID:27340223
- Cdkn1b (cyclin dependent kinase inhibitor 1B): (TS13, western) PMID:19609448; (TS13, immunohistochemistry) PMID:19609448
- Crabp1 (cellular retinoic acid binding protein I): (TS15, RNA in situ) PMID:26284287
- Cracd (capping protein inhibiting regulator of actin): (TS15, RNA in situ) PMID:31234534
- Dnah11 (dynein, axonemal, heavy chain 11): (TS15, RT-PCR) PMID:27340223
- Dync2h1 (dynein cytoplasmic 2 heavy chain 1): (TS15, RT-PCR) PMID:27340223
- Evc (EvC ciliary complex subunit 1): (TS15, RT-PCR) PMID:27340223
- Evc2 (EvC ciliary complex subunit 2): (TS15, RT-PCR) PMID:27340223
- Fbln1 (fibulin 1): (TS13, knock-in reporter) PMID:18538758; (TS14, knock-in reporter) PMID:18538758; 1 more
- Fendrr (Foxf1 adjacent non-coding developmental regulatory RNA): (TS15, RT-PCR) PMID:23369715
- Fgf10 (fibroblast growth factor 10): (TS15, RNA in situ) PMID:37052590; (TS13, RNA in situ) PMID:19609448
- Fgf8 (fibroblast growth factor 8): (TS14, RNA in situ) PMID:25336743; (TS15, RT-PCR) PMID:26284287; 1 more
- Foxf1 (forkhead box F1): (TS15, RNA in situ) PMID:25356765; (TS15, RNA in situ) PMID:37052590
- Foxf2 (forkhead box F2): (TS15, RNA in situ) PMID:25356765
- Gata4 (GATA binding protein 4): (TS15, RNA in situ) PMID:18328475; (TS13, RT-PCR) PMID:23369715; 3 more
- Gata6 (GATA binding protein 6): (TS13, RNA in situ) PMID:18400219; (TS13, RT-PCR) PMID:23369715
- Gli1 (GLI-Kruppel family member GLI1): (TS13, knock-in reporter) PMID:34486668; (TS15, knock-in reporter) PMID:34486668; 2 more
- Hand2 (heart and neural crest derivatives expressed 2): (TS15, RNA in situ) PMID:37052590
- Hes1 (hes family bHLH transcription factor 1): (TS13, RNA in situ) PMID:19609448
- Hopx (HOP homeobox): (TS13, RNA in situ) PMID:18328475; (TS14, RNA in situ) PMID:18328475
- Hoxa1 (homeobox A1): (TS12, RNA in situ) PMID:21385575; (TS13, RNA in situ) PMID:21385575
- Hoxb1 (homeobox B1): (TS15, knock-in reporter) PMID:26284287; (TS13, RNA in situ) PMID:21385575; 3 more
- Ift140 (intraflagellar transport 140): (TS15, RT-PCR) PMID:27340223
- Ift172 (intraflagellar transport 172): (TS15, RT-PCR) PMID:27340223
- Ift25 (intraflagellar transport 25): (TS15, RT-PCR) PMID:27340223
- Ift27 (intraflagellar transport 27): (TS15, RT-PCR) PMID:27340223
- Ift74 (intraflagellar transport 74): (TS15, RT-PCR) PMID:27340223
- Ift88 (intraflagellar transport 88): (TS15, RT-PCR) PMID:27340223
- Isl1 (ISL1 transcription factor, LIM/homeodomain): (TS13, RT-PCR) PMID:21931855; (TS13, immunohistochemistry) PMID:25336743; 14 more
- Kdr (kinase insert domain protein receptor): (TS15, RNA in situ) PMID:26382615; (TS15, immunohistochemistry) PMID:26382615; 1 more
- Kif7 (kinesin family member 7): (TS15, RT-PCR) PMID:27340223
- Mapk1 (mitogen-activated protein kinase 1): (TS15, immunohistochemistry) PMID:31813956
- Mapk3 (mitogen-activated protein kinase 3): (TS15, immunohistochemistry) PMID:31813956
- Mef2c (myocyte enhancer factor 2C): (TS15, RNA in situ) PMID:37052590
- Meis1 (Meis homeobox 1): (TS17, RNA in situ) PMID:39691060
- Meis2 (Meis homeobox 2): (TS17, RNA in situ) PMID:39691060
- Mki67 (antigen identified by monoclonal antibody Ki 67): (TS15, immunohistochemistry) PMID:38880275
- Mkks (McKusick-Kaufman syndrome): (TS15, RT-PCR) PMID:27340223
- Mks1 (MKS transition zone complex subunit 1): (TS16, RNA in situ) PMID:27340223; (TS15, RT-PCR) PMID:27340223
- Myh6 (myosin, heavy polypeptide 6, cardiac muscle, alpha): (TS14, RNA in situ) PMID:18328475
- Nkx2-5 (NK2 homeobox 5): (TS13, RT-PCR) PMID:23369715; (TS13, RT-PCR) PMID:21931855; 4 more
- Nkx2-6 (NK2 homeobox 6): (TS14, RNA in situ) PMID:18328475
- Notch1 (notch 1): (TS15, immunohistochemistry) PMID:31813956
- Nphp3 (nephronophthisis 3 (adolescent)): (TS15, RT-PCR) PMID:27340223
- Osr1 (odd-skipped related transcription factor 1): (TS15, RNA in situ) PMID:37052590
- Pbx1 (pre B cell leukemia homeobox 1): (TS15, immunohistochemistry) PMID:18849531
- Pcsk6 (proprotein convertase subtilisin/kexin type 6): (TS15, immunohistochemistry) PMID:26744331
- Pgm1 (phosphoglucomutase 1): (TS13, RNA in situ); (TS13, RNA in situ) PMID:42093611
- Pias1 (protein inhibitor of activated STAT 1): (TS13, RT-PCR) PMID:21931855
- Pias2 (protein inhibitor of activated STAT 2): (TS13, RT-PCR) PMID:21931855
- Pias4 (protein inhibitor of activated STAT 4): (TS13, RT-PCR) PMID:21931855
- Plvap (plasmalemma vesicle associated protein): (TS15, immunohistochemistry) PMID:31813956
- Prdm1 (PR domain containing 1, with ZNF domain): (TS17, knock-in reporter) PMID:22987638; (TS15, knock-in reporter) PMID:22987638
- Pskh1 (protein serine kinase H1): (TS15, RT-PCR) PMID:27340223
- Ptch1 (patched 1): (TS16, RT-PCR) PMID:27340223
- Sema3a (sema domain, immunoglobulin domain (Ig), short basic domain, secreted, (semaphorin) 3A): (TS15, RNA in situ) PMID:37052590
- Sema3c (sema domain, immunoglobulin domain (Ig), short basic domain, secreted, (semaphorin) 3C): (TS15, RNA in situ) PMID:37052590
- Shroom3 (shroom family member 3): (TS17, knock-in reporter) PMID:32511952
- Six2 (sine oculis-related homeobox 2): (TS14, RNA in situ) PMID:28122228; (TS13, RNA in situ) PMID:28122228
- Sufu (SUFU negative regulator of hedgehog signaling): (TS15, RT-PCR) PMID:27340223
- Sumo1 (small ubiquitin-like modifier 1): (TS13, RT-PCR) PMID:21931855
- Tbx1 (T-box 1): (TS15, RNA in situ) PMID:37052590; (TS15, RNA in situ) PMID:18039967; 4 more
- Tbx5 (T-box 5): (TS14, RNA in situ) PMID:18328475; (TS15, RNA in situ) PMID:18328475; 2 more
- Wnt4 (WNT family member 4): (TS15, RNA in situ) PMID:37052590
- Zfp69 (zinc finger protein 69): (TS11, RNA in situ) PMID:18246200
